# Gastric Neuroendocrine Tumor

Organism: Homo sapiens
Source: DisGeNET, all sources
Class: Neoplastic Process

Score below 0.1, mostly text-mined (11):
CCKBR, MIR222, ATP4A, CDKN1B, CBLIF, PIK3CA, PIK3CB, PIK3CD, PIK3CG, SLC18A2, MIR144

UMLS: C3272399
